hsa-miR-3176
Homo sapiens, Harmonizome dataset MiRTarBase microRNA Targets

Link: http://mirtarbase.mbc.nctu.edu.tw/php/detail.php?mirtid=MIRT052786
Set type: microRNA
Association: target gene-microRNA associations from low-throughput or high-throughput microRNA targeting studies
Measurement: association by data aggregation

Genes (14):
POLR1F, BLOC1S6, PPAN, ACTB, H2BC11, TAGLN2, RPS10, UTP14C, HMGCS1, PPIL1, STARD7, NME2, TIMM17B, ZNF689
